Organism: Homo sapiens
Source: miEAA, miRPathDB GO Biological process mature

microRNAs (3):
hsa-miR-199a-5p, hsa-miR-574-3p, hsa-miR-668-3p

microRNA set: response to salt
